adrenal cortex
Homo sapiens, Harmonizome dataset TISSUES Experimental Tissue Protein Expression Evidence Scores

The outer portion of the adrenal glands that produces several steroid hormones, including cortisol and aldosterone. (BRENDA Tissue and Enzyme Source Ontology, BTO_0000045)

Set type: tissue
Association: protein-tissue associations by integrating evidence from experimental studies
Measurement: association by data aggregation

Genes (68):
CYP21A2, RPS11, RPS13, EEF2, RETSAT, CYP11B1, RPL41, RPS15A, JUND, FDX1, NUP210L, RPLP1, HSD3B2, RPL27A, ATP1B3, RPL30, RPS16, RPS15, TPT1, DUSP1, RPL27, RPL24, RPS8, RPS6, USP48,
RPS27A, DLK1, NFKBIA, RPS26P6, TMSB4XP8, STAR, RPS18, RPS19, RPL32, RPL34, RPL8, PEBP1, TMSB4X, RPS29, RPS28, RPS23, RPS25, RPS24, RPS26, AKR1B1, RPL37A, ZNF331, HSPD1, MGP, RPL17P9,
RPL9, RPL6, RPL39, KIF23, RPL37, RBFOX2, CYP17A1, RHOB, CHCHD2P9, LONP1, UBC, UBB, ALAS1, B2M, CEBPB, RACK1, RPL5, CALM2
